Gene set: FLURAZEPAM HYDROCHLORIDE
Species: Homo sapiens
Database: Harmonizome dataset DGIdb Drug Targets 2026
Link: https://dgidb.org/results?searchType=drug&searchTerms=FLURAZEPAM HYDROCHLORIDE
Set type: drug
Association: protein-drug associations by data aggregation and curation
Measurement: association by data aggregation

Genes (17):
PRL, GABRQ, GABRG1, GABRE, GABRD, GABRB3, GABRB1, GABRG2, GABRP, GABRB2, GABRG3, GABRA4, GABRA6, GABRA3, GABRA5, GABRA2, GABRA1
